Phenotype: auxotrophy (phenylalanine)
Species: Saccharomyces cerevisiae S288C
Database: Saccharomyces Genome Database phenotype annotations
Parent terms: is a auxotrophy

Genes whose perturbation gives this phenotype (3):
- ARO7 (chorismate mutase ARO7): null, classical genetics PMID:1924339; reduction of function, classical genetics PMID:29127264
- PHA2 (prephenate dehydratase PHA2): null, classical genetics PMID:5900603; null, classical genetics PMID:38788880
- TKL1 (transketolase TKL1): null, classical genetics PMID:8226984
